Organism: Homo sapiens
Source: miEAA, GO Annotations indirect mature

microRNAs (113):
- hsa-let-7a-5p
- hsa-let-7b-5p
- hsa-let-7c-5p
- hsa-let-7e-5p
- hsa-let-7f-5p
- hsa-miR-106a-5p
- hsa-miR-106b-5p
- hsa-miR-10b-5p
- hsa-miR-1207-5p
- hsa-miR-1226-3p
- hsa-miR-124-3p
- hsa-miR-1271-3p
- hsa-miR-1285-3p
- hsa-miR-1303
- hsa-miR-149-5p
- hsa-miR-151a-3p
- hsa-miR-155-5p
- hsa-miR-16-5p
- hsa-miR-181b-5p
- hsa-miR-1827
- hsa-miR-186-5p
- hsa-miR-18a-3p
- hsa-miR-191-5p
- hsa-miR-193b-3p
- hsa-miR-196a-3p
- hsa-miR-19b-3p
- hsa-miR-218-5p
- hsa-miR-222-3p
- hsa-miR-24-3p
- hsa-miR-29a-3p
- hsa-miR-302b-5p
- hsa-miR-302d-5p
- hsa-miR-3065-5p
- hsa-miR-3116
- hsa-miR-3120-5p
- hsa-miR-3136-3p
- hsa-miR-3187-5p
- hsa-miR-320a-3p
- hsa-miR-320c
- hsa-miR-324-3p
- hsa-miR-335-3p
- hsa-miR-340-3p
- hsa-miR-342-5p
- hsa-miR-3609
- hsa-miR-361-5p
- hsa-miR-3613-3p
- hsa-miR-3622a-5p
- hsa-miR-3662
- hsa-miR-3664-5p
- hsa-miR-3671
- hsa-miR-3672
- hsa-miR-378a-5p
- hsa-miR-3914
- hsa-miR-3937
- hsa-miR-421
- hsa-miR-423-3p
- hsa-miR-425-5p
- hsa-miR-4252
- hsa-miR-4423-3p
- hsa-miR-4436b-5p
- hsa-miR-452-3p
- hsa-miR-4522
- hsa-miR-455-3p
- hsa-miR-4649-3p
- hsa-miR-4722-5p
- hsa-miR-4736
- hsa-miR-4763-3p
- hsa-miR-4768-3p
- hsa-miR-484
- hsa-miR-488-3p
- hsa-miR-490-3p
- hsa-miR-511-5p
- hsa-miR-5189-5p
- hsa-miR-5197-5p
- hsa-miR-520g-3p
- hsa-miR-520h
- hsa-miR-532-3p
- hsa-miR-548ah-5p
- hsa-miR-549a-3p
- hsa-miR-550a-3-5p
- hsa-miR-550a-5p
- hsa-miR-550b-2-5p
- hsa-miR-5571-5p
- hsa-miR-5582-5p
- hsa-miR-612
- hsa-miR-615-3p
- hsa-miR-661
- hsa-miR-665
- hsa-miR-6807-5p
- hsa-miR-6808-5p
- hsa-miR-6830-3p
- hsa-miR-6849-3p
- hsa-miR-6860
- hsa-miR-6864-3p
- hsa-miR-6888-3p
- hsa-miR-6889-3p
- hsa-miR-6893-5p
- hsa-miR-7-5p
- hsa-miR-7150
- hsa-miR-7155-3p
- hsa-miR-7160-5p
- hsa-miR-744-5p
- hsa-miR-769-3p
- hsa-miR-7851-3p
- hsa-miR-873-3p
- hsa-miR-873-5p
- hsa-miR-877-3p
- hsa-miR-92a-3p
- hsa-miR-92b-3p
- hsa-miR-939-3p
- hsa-miR-940
- hsa-miR-98-5p
- hsa-miR-99b-3p

microRNA set: eukaryotic translation initiation factor 3 complex (GO:0005852)
